# NONMMUG035307

Organism: Mus musculus
Source: miEAA, NPInter mature

microRNAs (6):
mmu-miR-1249-3p, mmu-miR-6395, mmu-miR-450a-5p, mmu-miR-328-3p, mmu-miR-876-5p, mmu-miR-6410
